LIPG (Homo sapiens): relations recorded in curated interaction databases

LIPG interacts with ABHD14A (IntAct/BioGRID) [PMID 28514442, 33961781]; ADGRG1 (BioGRID) [PMID 33961781]; ARL8A (IntAct/BioGRID) [PMID 28514442]; ARSG (BioGRID) [PMID 33961781]; ARSK (BioGRID) [PMID 33961781]; BMP4 (BioGRID) [PMID 33961781]; CANX (IntAct/BioGRID) [PMID 28514442, 33961781]; CERCAM (BioGRID) [PMID 33961781]; CHST12 (BioGRID) [PMID 33961781]; CLSTN1 (BioGRID) [PMID 33961781]; DGCR2 (BioGRID) [PMID 33961781]; DNAJC13 (IntAct/BioGRID) [PMID 28514442, 33961781]; EDEM2 (BioGRID) [PMID 33961781]; ERLEC1 (BioGRID) [PMID 33961781]; ETNPPL (BioGRID) [PMID 33961781]; EXOSC5 (BIND/IntAct/BioGRID) [PMID 15231747]; FANCA (BioGRID) [PMID 14499622]; FGFR3 (BioGRID) [PMID 33961781]; FGFR4 (BioGRID) [PMID 33961781]; GALNT18 (BioGRID) [PMID 33961781]; GPC3 (IntAct/BioGRID) [PMID 28514442]; GPX8 (BioGRID) [PMID 33961781]; HLA-C (IntAct/BioGRID) [PMID 28514442, 33961781]; HS3ST1 (BioGRID) [PMID 33961781]; HSPA13 (BioGRID) [PMID 33961781].
LIPG interacts with HYAL2 (BioGRID) [PMID 33961781]; ITIH2 (IntAct/BioGRID) [PMID 28514442]; JAG2 (BioGRID) [PMID 33961781]; LAMB2 (BioGRID) [PMID 33961781]; LDLR (BioGRID) [PMID 33961781]; LOXL2 (BioGRID) [PMID 33961781]; LRP5 (BioGRID) [PMID 33961781]; MAN2B2 (BioGRID) [PMID 33961781]; MAPK14 (IntAct/BioGRID) [PMID 28514442, 33961781]; MELTF (BioGRID) [PMID 33961781]; METRNL (BioGRID) [PMID 33961781]; NAAA (BioGRID) [PMID 33961781]; NEK4 (IntAct/BioGRID) [PMID 25798074]; NMU (BioGRID) [PMID 33961781]; NOMO1 (BioGRID) [PMID 33961781]; NRP1 (IntAct/BioGRID) [PMID 28514442, 33961781]; P3H3 (BioGRID) [PMID 33961781]; P3H4 (BioGRID) [PMID 33961781]; P4HTM (BioGRID) [PMID 33961781]; PDIA4 (BioGRID) [PMID 33961781]; PLS1 (IntAct/BioGRID) [PMID 28514442, 33961781]; POGLUT1 (BioGRID) [PMID 33961781]; PTPRS (IntAct/BioGRID) [PMID 28514442, 33961781]; RBM14 (BioGRID) [PMID 33961781]; SDC2 (IntAct/BioGRID) [PMID 28514442].
LIPG interacts with SUMF1 (BioGRID) [PMID 33961781]; SUN2 (BioGRID) [PMID 33961781]; TMED1 (BioGRID) [PMID 33961781]; TMED10 (IntAct/BioGRID) [PMID 28514442, 33961781]; TMED2 (IntAct/BioGRID) [PMID 28514442, 33961781]; TMED4 (IntAct/BioGRID) [PMID 28514442, 33961781]; TMED5 (IntAct/BioGRID) [PMID 28514442, 33961781]; TMED9 (IntAct/BioGRID) [PMID 28514442, 33961781]; TOR1B (BioGRID) [PMID 33961781]; TOR3A (BioGRID) [PMID 33961781]; TRMT1 (IntAct/BioGRID) [PMID 28514442, 33961781]; TUBB1 (IntAct/BioGRID) [PMID 28514442, 33961781]; UXS1 (BioGRID) [PMID 33961781].